GO term: negative regulation of Rac protein signal transduction
Species: Rattus norvegicus
Database: Gene Ontology annotations
Description: Any process that stops, prevents, or reduces the frequency, rate or extent of Rac protein signal transduction.
Identifier: GO:0035021
Synonyms: down regulation of Rac protein signal transduction; down-regulation of Rac protein signal transduction; downregulation of Rac protein signal transduction
Parent terms: is a regulation of Rac protein signal transduction; is a negative regulation of small GTPase mediated signal transduction
Regulates: negatively regulates Rac protein signal transduction
Aspect: biological process
Evidence codes: IBA biological aspect of ancestor; IEA electronic annotation; ISO sequence orthology; ISS sequence or structural similarity

Genes annotated directly (5):
- Arap3 (ArfGAP with RhoGAP domain, ankyrin repeat and PH domain 3): acts upstream of or within, ISO
- Arhgap24 (Rho GTPase activating protein 24): acts upstream of or within, ISO | involved in, IBA
- Arhgap44 (Rho GTPase activating protein 44): involved in, IBA; IEA; ISO
- Nf1 (neurofibromin 1): acts upstream of or within, ISO
- Stmn3 (stathmin 3): involved in, ISO; ISS PMID:17135267

Genes annotated directly: involved in, ISO (4):
- Mir21 (microRNA 21)
- Mir29b-3 (microRNA mir-29b-3)
- Mir29b1 (microRNA 29b-1)
- Mir29b2 (microRNA 29b-2)
